GO term: carbon-sulfur lyase activity
Species: Sus scrofa
Database: Gene Ontology annotations
Description: Catalysis of the elimination of hydrogen sulfide or substituted H2S.
Identifier: GO:0016846
Synonyms: carbon-sulphur lyase activity
Parent terms: is a lyase activity
Child terms with annotated genes: cystathionine gamma-lyase activity (1); holocytochrome-c synthase activity (1); lactoylglutathione lyase activity (1); leukotriene-C4 synthase activity (4); selenocysteine lyase activity (1); L-cystine L-cysteine-lyase (deaminating) activity (1); cysteine-S-conjugate beta-lyase activity (2); homocysteine desulfhydrase activity (1); L-cysteine desulfhydrase activity (1); selenocystathionine gamma-lyase activity (1)
Aspect: molecular function
Evidence codes: IEA electronic annotation

Genes annotated directly (1):
- CENPV (centromere protein V): enables, IEA

Further genes annotated to more specific terms (10):
- ALOX5AP (arachidonate 5-lipoxygenase activating protein)
- MGST3 (microsomal glutathione S-transferase 3)
- LTC4S (leukotriene C4 synthase)
- SCLY (selenocysteine lyase)
- CTH (cystathionine gamma-lyase)
- KYAT1 (kynurenine aminotransferase 1)
- HCCS (holocytochrome c synthase)
- KYAT3 (kynurenine aminotransferase 3)
- GLO1 (glyoxalase I)
- MGST2 (microsomal glutathione S-transferase 2)
